# TG(16:0/18:2(9Z,12Z)/20:0)[iso6]

Organism: Homo sapiens
Source: Harmonizome dataset HMDB Metabolites of Enzymes
Set type: metabolite
Association: protein-metabolite associations by manual literature curation
Measurement: association by literature curation

Genes (30):
- PNPLA2 (patatin like domain 2, triacylglycerol lipase)
- CEL (carboxyl ester lipase)
- LIPE (lipase E, hormone sensitive type)
- MGLL (monoglyceride lipase)
- DGAT1 (diacylglycerol O-acyltransferase 1)
- P4HB (prolyl 4-hydroxylase subunit beta)
- CPT1B (carnitine palmitoyltransferase 1B)
- PNLIPRP3 (pancreatic lipase related protein 3)
- MOGAT3 (monoacylglycerol O-acyltransferase 3)
- DGAT2 (diacylglycerol O-acyltransferase 2)
- MOGAT1 (monoacylglycerol O-acyltransferase 1)
- PNPLA3 (patatin like domain 3, 1-acylglycerol-3-phosphate O-acyltransferase)
- MTTP (microsomal triglyceride transfer protein)
- PNPLA4 (patatin like domain 4, phospholipase and triacylglycerol lipase)
- CPT2 (carnitine palmitoyltransferase 2)
- LIPC (lipase C, hepatic type)
- APOC2 (apolipoprotein C2)
- CES1 (carboxylesterase 1)
- LIPG (lipase G, endothelial type)
- PNLIP (pancreatic lipase)
- PLB1 (phospholipase B1)
- CPT1A (carnitine palmitoyltransferase 1A)
- PLIN4 (perilipin 4)
- LIPA (lipase A, lysosomal acid type)
- LIPF (lipase F, gastric type)
- PNLIPRP1 (pancreatic lipase related protein 1)
- MOGAT2 (monoacylglycerol O-acyltransferase 2)
- LPL (lipoprotein lipase)
- PNLIPRP2 (pancreatic lipase related protein 2 (gene/pseudogene))
- GPAT3 (glycerol-3-phosphate acyltransferase 3)

Link: http://www.hmdb.ca/metabolites/HMDB05388
